Bardet-Biedl Syndrome 2/6, Digenic
Homo sapiens, Rat Genome Database disease ontology annotations

Identifier: DOID:9000726
Parent terms: is a Bardet-Biedl syndrome 2; is a Bardet-Biedl syndrome 6
Evidence codes: IAGP association of genotype and phenotype

Genes annotated directly (2):
- BBS2 (Bardet-Biedl syndrome 2): IAGP from ClinVar PMID:11285252; IAGP from ClinVar PMID:28492532
- MKKS (MKKS centrosomal shuttling protein): IAGP from ClinVar
